Viral_Chetaille09_425genes
Homo sapiens, GeneSigDB

Table S3. Genes differentially expressed between the 18 EBV+ cHL samples and the 35 EBV? cHL samples (XLS  99.5 KB) * Probe sets are ordered according to decreasing DS (Discriminating Score).

Tissue: Viral
Study organism: Human
Platform: affy_U133A_2
Source paper: PMID 19096012, TableS31

Genes (354):
ABCA1 ABHD3 ACP2 ADA2 ADAP2 ADGRE2 AIF1 AIM2 AKAP10 AL121833.1 ALAS1 ALDH1A1 ALDH3B1 ALOX15B ANKMY2 AOAH AP1S2 APLP2 APOC1 APOE APOL1 APOL3 APOL6 ARFGAP3 ARNT2
ASAH1 ATG4A ATG7 ATP10D ATP13A2 ATP2A2 ATP6V0A1 ATP6V0C ATP6V1B2 ATP6V1C1 BACH1 BAZ1A BTN3A3 C1GALT1C1 C1QA C1QB C2CD2L C3AR1 CA11 CALCOCO2 CASP1 CASP4 CASP5 CASP7 CAST
CBR1 CCL5 CCL8 CCR1 CCRL2 CD14 CD163 CD300A CD33 CD38 CD46 CD68 CDC50A CDS2 CEACAM1 CEBPD CFB CHI3L1 CHIT1 CITED2 CMKLR1 CNDP2 CPM CREG1 CTBS
CTSB CTSD CTSL CTSS CTSZ CXCL10 CXCL11 CXCL9 CYBB CYFIP1 CYRIA DDIT3 DENND1B DGLUCY DICER1 DMXL1 DMXL2 DNAAF4 DNASE1L1 DOCK4 DPYD DUSP6 DYSF EDEM2 ELN
ENTPD1 ENTPD6 ERLIN1 ERO1A ETNK1 FCER1G FCGR1A FCGR3B FEM1B FERRY3 FES FGL2 FICD FKBP15 FMO2 FNDC3A FTH1 FYB1 GAA GALC GAS7 GBA1 GBP1 GCA GCH1
GCLC GK GLA GLUL GM2A GNPDA1 GNPTAB GNS GPNMB GPR137B GPR65 GRN GSAP GZMA H2AC19 HCK HK3 HMOX1 HPS5 HSD11B1 HSD17B4 HSPBAP1 IDH1 IDO1 IDS
IFIH1 IFIT5 IFNG IGF2R IGSF6 IL10RA IL15RA INSIG2 IVNS1ABP JAK2 KCNJ2 KCNMA1 KCTD12 KIAA0930 KIF13B LAD1 LAIR1 LAMP2 LAP3 LARP4 LGALS8 LGALS9 LILRA6 LILRB2 LIPA
LST1 M6PR MAFB MANBA MARCHF1 MCOLN1 MCTP1 ME1 MEGF9 MFSD1 MICB MITF MLEC MNDA MOSPD2 MPP1 MR1 MS4A6A MT1G MVB12B N4BP2L1 NADK NAGK NAIP NBN
NCF1 NCF2 NEU1 NFE2L2 NPC1 NPL NSF NTAN1 NUP58 OAS1 ODR4 OPTN OSBPL11 OSBPL3 P2RY14 PADI2 PANK2 PARP12 PDIA4 PHKB PILRA PLA2G15 PLA2G7 PLD3 PLEKHB2
PLEKHG3 PLSCR1 PLXNC1 PPP1R3D PRNP PSTPIP2 PTGER2 PTPN12 QKI RAB1A RAB20 RAPGEF2 RASSF4 RBM47 REEP4 RENBP RGL1 RHBDF2 RHOQ RHOQP2 RHOT1 RIGI RMDN3 RNF111 RNF114
RNF125 RNF13 RNF130 RRAGD RSU1 RUFY3 SAMD4A SAMHD1 SAT1 SCARB2 SCML1 SCO2 SCPEP1 SDC3 SDHB SEC14L1 SEC23B SECTM1 SERPINA1 SERPING1 SFT2D2 SGK1 SGK3 SH3BP2 SHTN1
SIDT2 SIGLEC1 SIGLEC7 SIK1 SIRPA SLAMF7 SLAMF8 SLC11A2 SLC1A3 SLC29A3 SLC30A1 SLC31A1 SLC31A2 SLC33A1 SLC47A1 SLC48A1 SLC67A1 SLC6A12 SLC7A7 SMPDL3A SNAP29 SNX10 SNX27 SOS2 SPCS3
ST3GAL5 STAT1 STK3 STOM STX12 SYNJ1 TAPBPL TBC1D2 TBC1D8 TBC1D9 TBXAS1 TCF7L2 TCIRG1 TCN2 THEMIS2 TIMP2 TLE4 TLR1 TLR2 TLR8 TM9SF4 TMBIM1 TMED5 TMEM140 TMEM268
TMEM33 TMEM41B TNFSF10 TNFSF13 TNS3 TOR4A TPST2 TRIM14 TRMT1L TRPM2 TSPAN4 TUT7 TYROBP UBE2L6 UBR2 UNC93B2 USP15 VAMP5 VNN2 WARS1 WASHC2C WASHC4 WIPI1 WSB1 XAF1
YBX3 ZFYVE16 ZNF189 ZNF217
